MP_DECREASED_INTERLEUKIN_13_SECRETION
Mus musculus, MSigDB 2026.2.Mm, Mammalian Phenotype Ontology

reduction in the production or release of a cytokine synthesized by T-cells that produces proliferation, immunoglobulin isotype switching, and immunoglobulin production by immature B-cells, and appears to play a role in regulating inflammatory and immune responses

Exact source: MP:0008673

Members (26):
Bhlhe41, Ccr1, Ccr4, Ccrl2, Chi3l1, Chia1, Fpr2, Hrh1, Il13, Il17rb, Il19, Il21r, Il25, Il4, Lig4, Ms4a4a, Nfatc2, Nfatc2ip, Nfil3, Nme2, Prkcq, Rad50, Rnf128, Rsad2, Sdc1,
Stim1
